Set: phosphatidylinositol phosphate binding (GO:1901981)
Species: Drosophila melanogaster
Database: FlyEnrichr library GO Molecular Function 2018
Set type: genes annotated to a Gene Ontology molecular function

Genes (36):
- Abp1 (Actin binding protein 1)
- Arfip (Arfaptin)
- Asap (ArfGAP with SH3 domain, ankyrin repeat and PH domain)
- Atg18a (Autophagy-related 18a)
- Atg18b (Autophagy-related 18b)
- BBS5 (Bardet-Biedl syndrome 5)
- bnk (bottleneck)
- cert (ceramide transfer protein)
- CG10026 (uncharacterized protein)
- CG10237 (uncharacterized protein)
- CG10300 (uncharacterized protein)
- CG10657 (uncharacterized protein)
- CG11550 (uncharacterized protein)
- CG11975 (uncharacterized protein)
- CG12926 (uncharacterized protein)
- CG18659 (uncharacterized protein)
- CG1902 (uncharacterized protein)
- CG2663 (uncharacterized protein)
- CG30339 (uncharacterized protein)
- CG3091 (uncharacterized protein)
- CG31826 (uncharacterized protein)
- CG3823 (uncharacterized protein)
- CG5973 (uncharacterized protein)
- Cralbp (Cellular retinaldehyde binding protein)
- Klp98A (Kinesin-like protein at 98A)
- melt (melted)
- neur (neuralized)
- pbl (pebble)
- Pex23 (Peroxin 23)
- pinta (prolonged depolarization afterpotential (PDA) is not apparent)
- sau (sauron)
- Snx1 (Sorting nexin 1)
- Snx27 (Sorting nexin 27)
- Snx3 (Sorting nexin 3)
- Snx6 (Sorting nexin 6)
- step (steppke)
